GO term: membrane protein dislocase activity
Species: Arabidopsis thaliana
Database: Gene Ontology annotations
Description: The activity of removing a protein from a membrane, by binding to a transmembrane helical fragment of a tail-anchored protein and releasing it from the the hydrophobic region of one or both lipid bilayers. The reaction is driven by ATP hydrolysis.
Identifier: GO:0140567
Parent terms: is a protein carrier activity; is a ATP-dependent activity
Aspect: molecular function
Evidence codes: IBA biological aspect of ancestor

Genes annotated directly (1):
- PDR2 (phosphate deficiency response 2): enables, IBA
